# Pan-microglial cell, Brain, Medulloblastoma

Organism: Mus musculus
Source: CellMarker 2.0
Tissue: Brain
Condition: Medulloblastoma

Marker genes (1):
- Iba1 (induction of brown adipocytes 1): experiment (PMID 31983537)

Papers: Astrocytic trans-Differentiation Completes a Multicellular Paracrine Feedback Loop Required for Medulloblastoma Tumor Growth. Cell 2020 (PMID 31983537)
